OMG
Homo sapiens, miEAA, NPInter mature

microRNAs (87):
- hsa-miR-105-3p
- hsa-miR-125b-2-3p
- hsa-miR-1279
- hsa-miR-128-3p
- hsa-miR-1321
- hsa-miR-135a-5p
- hsa-miR-135b-3p
- hsa-miR-138-1-3p
- hsa-miR-142-3p
- hsa-miR-149-3p
- hsa-miR-151a-3p
- hsa-miR-153-3p
- hsa-miR-15b-3p
- hsa-miR-190a-5p
- hsa-miR-190b-5p
- hsa-miR-193a-3p
- hsa-miR-193b-3p
- hsa-miR-198
- hsa-miR-199a-3p
- hsa-miR-199b-3p
- hsa-miR-200b-3p
- hsa-miR-200c-3p
- hsa-miR-203a-3p
- hsa-miR-205-3p
- hsa-miR-2053
- hsa-miR-208a-3p
- hsa-miR-208b-3p
- hsa-miR-2115-3p
- hsa-miR-302a-3p
- hsa-miR-3074-3p
- hsa-miR-30a-3p
- hsa-miR-30b-3p
- hsa-miR-30c-1-3p
- hsa-miR-30d-3p
- hsa-miR-30e-3p
- hsa-miR-3119
- hsa-miR-3138
- hsa-miR-3163
- hsa-miR-3180-3p
- hsa-miR-32-3p
- hsa-miR-34a-3p
- hsa-miR-34b-3p
- hsa-miR-34c-3p
- hsa-miR-361-3p
- hsa-miR-369-3p
- hsa-miR-376c-3p
- hsa-miR-383-5p
- hsa-miR-4270
- hsa-miR-4280
- hsa-miR-429
- hsa-miR-4302
- hsa-miR-4307
- hsa-miR-4315
- hsa-miR-448
- hsa-miR-449a
- hsa-miR-449b-3p
- hsa-miR-485-3p
- hsa-miR-488-3p
- hsa-miR-493-3p
- hsa-miR-494-3p
- hsa-miR-499a-3p
- hsa-miR-514a-3p
- hsa-miR-514b-3p
- hsa-miR-520a-3p
- hsa-miR-520f-3p
- hsa-miR-525-3p
- hsa-miR-526b-3p
- hsa-miR-539-5p
- hsa-miR-542-3p
- hsa-miR-548k
- hsa-miR-548u
- hsa-miR-561-3p
- hsa-miR-576-3p
- hsa-miR-577
- hsa-miR-578
- hsa-miR-579-3p
- hsa-miR-582-3p
- hsa-miR-641
- hsa-miR-655-3p
- hsa-miR-656-3p
- hsa-miR-664a-3p
- hsa-miR-759
- hsa-miR-765
- hsa-miR-892b
- hsa-miR-935
- hsa-miR-99a-3p
- hsa-miR-99b-3p
